# Human ageing-related genes

Organism: Homo sapiens
Source: GenAge

Genes (307):
- A2M: evidence: putative
- ABL1: evidence: functional, downstream
- ADCY5: evidence: mammal
- AGPAT2: evidence: putative
- AGTR1: evidence: mammal
- AIFM1: evidence: functional
- AKT1 (AKT serine/threonine kinase 1): evidence: model, cell
- APEX1 (apurinic/apyrimidinic endodeoxyribonuclease 1): evidence: functional
- APOC3: evidence: putative
- APOE: evidence: human link
- APP: evidence: putative
- APTX: evidence: functional
- AR: evidence: upstream
- ARHGAP1: evidence: mammal
- ATF2: evidence: downstream
- ATM: evidence: mammal
- ATP5PO: evidence: model
- ATR: evidence: mammal
- BAK1: evidence: functional
- BAX: evidence: downstream, putative
- BCL2: evidence: functional
- BDNF: evidence: putative
- BLM: evidence: functional
- BMAL1 (basic helix-loop-helix ARNT like 1): evidence: mammal
- BMI1: evidence: putative
- BRCA1: evidence: mammal
- BRCA2: evidence: functional
- BSCL2: evidence: putative
- BUB1B: evidence: mammal
- BUB3 (BUB3 mitotic checkpoint protein): evidence: mammal
- C1QA: evidence: upstream
- CACNA1A: evidence: putative
- CAT: evidence: model
- CCN2: evidence: putative
- CCNA2: evidence: downstream
- CDC42: evidence: cell, downstream
- CDK1: evidence: downstream
- CDK7 (cyclin dependent kinase 7): evidence: mammal
- CDKN1A (cyclin dependent kinase inhibitor 1A): evidence: cell
- CDKN2A: evidence: mammal, cell
- CDKN2B: evidence: cell
- CEBPA: evidence: functional
- CEBPB: evidence: mammal
- CETP: evidence: human link
- CHEK2: evidence: functional
- CISD2: evidence: mammal
- CLOCK: evidence: functional, downstream
- CLU: evidence: model, putative
- CNR1: evidence: putative
- COQ7: evidence: model
- CREB1: evidence: upstream, putative
- CREBBP: evidence: upstream
- CSNK1E: evidence: putative
- CTF1: evidence: putative
- CTNNB1: evidence: downstream
- DBN1: evidence: putative
- DDIT3 (DNA damage inducible transcript 3): evidence: putative
- DGAT1: evidence: mammal
- DLL3: evidence: putative
- E2F1: evidence: cell, downstream
- EEF1A1: evidence: model
- EEF1E1: evidence: mammal
- EEF2 (eukaryotic translation elongation factor 2): evidence: putative
- EFEMP1: evidence: mammal
- EGF: evidence: upstream
- EGFR: evidence: downstream
- EGR1: evidence: upstream
- EIF5A2 (eukaryotic translation initiation factor 5A2): evidence: mammal
- ELN: evidence: human link
- EMD: evidence: functional
- EP300: evidence: upstream
- EPOR: evidence: downstream
- EPS8: evidence: mammal
- ERBB2: evidence: downstream
- ERCC1: evidence: mammal, functional
- ERCC2: evidence: mammal
- ERCC3: evidence: functional
- ERCC4: evidence: functional, putative
- ERCC5: evidence: functional
- ERCC6 (ERCC excision repair 6, chromatin remodeling factor): evidence: functional
- ERCC8: evidence: human
- ESR1 (estrogen receptor 1): evidence: upstream
- FAS: evidence: putative
- FEN1: evidence: downstream
- FGF21: evidence: mammal
- FGF23: evidence: downstream, putative
- FGFR1: evidence: putative
- FLT1: evidence: downstream
- FOS: evidence: putative
- FOXM1: evidence: functional
- FOXO1 (forkhead box O1): evidence: model
- FOXO3: evidence: model, human link
- FOXO4: evidence: model
- GCLC: evidence: functional
- GCLM: evidence: model
- GDF11: evidence: mammal, human link
- GH1 (growth hormone 1): evidence: mammal, functional, downstream
- GHR: evidence: mammal
- GHRH: evidence: mammal
- GHRHR: evidence: upstream, putative
- GPX1: evidence: functional
- GPX4: evidence: putative
- GRB2: evidence: downstream
- GRN: evidence: putative
- GSK3A: evidence: mammal
- GSK3B: evidence: downstream
- GSR: evidence: functional
- GSS: evidence: functional
- GSTA4: evidence: functional
- GSTP1: evidence: functional
- GTF2H2: evidence: downstream
- H2AX: evidence: functional
- HBP1: evidence: downstream
- HDAC1: evidence: functional
- HDAC2: evidence: functional, upstream
- HDAC3: evidence: functional
- HELLS: evidence: mammal
- HESX1: evidence: upstream
- HIC1: evidence: upstream
- HIF1A (hypoxia inducible factor 1 subunit alpha): evidence: functional, downstream
- HMGB1: evidence: downstream
- HMGB2: evidence: downstream
- HOXB7: evidence: putative
- HOXC4: evidence: putative
- HRAS: evidence: model, cell
- HSF1: evidence: model
- HSP90AA1: evidence: functional
- HSPA1A: evidence: mammal, model, functional, putative
- HSPA1B: evidence: functional, putative
- HSPA8 (heat shock protein family A (Hsp70) member 8): evidence: functional
- HSPA9: evidence: model
- HSPD1: evidence: functional
- HTRA2: evidence: mammal
- HTT: evidence: mammal
- IFNB1: evidence: mammal, cell
- IGF1 (insulin like growth factor 1): evidence: functional
- IGF1R: evidence: model
- IGF2: evidence: functional
- IGFBP2: evidence: mammal, functional
- IGFBP3: evidence: upstream
- IKBKB: evidence: mammal
- IL2: evidence: putative
- IL2RG: evidence: downstream
- IL6: evidence: putative
- IL7: evidence: putative
- IL7R: evidence: putative
- INS: evidence: functional
- INSR: evidence: model
- IRS1: evidence: model
- IRS2: evidence: model, putative
- JAK2: evidence: downstream
- JUN: evidence: upstream
- JUND: evidence: mammal, putative
- KCNA3: evidence: mammal
- KL: evidence: mammal
- LEP: evidence: putative
- LEPR (leptin receptor): evidence: putative
- LMNA: evidence: human
- LMNB1 (lamin B1): evidence: functional
- LRP2: evidence: downstream
- MAP3K5: evidence: downstream
- MAPK14 (mitogen-activated protein kinase 14): evidence: cell, functional
- MAPK3: evidence: downstream
- MAPK8: evidence: model
- MAPK9 (mitogen-activated protein kinase 9): evidence: model
- MAPT: evidence: putative
- MAX: evidence: functional
- MDM2: evidence: upstream
- MED1: evidence: putative
- MIF: evidence: mammal
- MLH1: evidence: functional, putative
- MSRA: evidence: mammal, model
- MT-CO1 (mitochondrially encoded cytochrome c oxidase I): evidence: cell, functional
- MT1E: evidence: putative
- MTOR: evidence: mammal, model, cell
- MXD1: evidence: functional
- MXI1: evidence: putative
- MYC: evidence: cell, upstream
- NBN: evidence: functional, putative
- NCOR1: evidence: downstream
- NCOR2 (nuclear receptor corepressor 2): evidence: mammal
- NFE2L1: evidence: model, functional
- NFE2L2: evidence: cell, upstream
- NFKB1: evidence: functional
- NFKB2: evidence: functional
- NFKBIA: evidence: mammal, putative
- NGF: evidence: putative
- NGFR: evidence: downstream
- NOG: evidence: putative
- NR3C1: evidence: downstream
- NRG1: evidence: putative
- NUDT1 (nudix hydrolase 1): evidence: mammal
- PAPPA: evidence: mammal, functional, putative
- PARP1: evidence: functional, putative
- PCK1: evidence: putative
- PCMT1: evidence: functional, putative
- PCNA: evidence: functional
- PDGFB: evidence: upstream
- PDGFRA: evidence: downstream
- PDGFRB: evidence: downstream
- PDPK1: evidence: downstream
- PEX5: evidence: functional
- PIK3CA: evidence: upstream
- PIK3CB: evidence: model, downstream
- PIK3R1: evidence: downstream
- PIN1: evidence: upstream
- PLAU: evidence: mammal
- PLCG2: evidence: downstream
- PMCH: evidence: functional
- PML: evidence: cell, downstream
- POLA1 (DNA polymerase alpha 1, catalytic subunit): evidence: cell
- POLB: evidence: functional
- POLD1: evidence: downstream
- POLG: evidence: mammal
- PON1 (paraoxonase 1): evidence: putative
- POU1F1: evidence: mammal
- PPARA: evidence: putative
- PPARG: evidence: functional
- PPARGC1A: evidence: mammal, upstream, downstream
- PPM1D: evidence: downstream, putative
- PPP1CA: evidence: cell, putative
- PRDX1: evidence: functional, putative
- PRKCA: evidence: downstream
- PRKCD: evidence: downstream
- PRKDC: evidence: functional
- PROP1: evidence: mammal
- PSEN1 (presenilin 1): evidence: putative
- PTEN: evidence: model
- PTGS2: evidence: putative
- PTK2: evidence: downstream
- PTK2B: evidence: downstream
- PTPN1: evidence: downstream
- PTPN11: evidence: downstream
- PYCR1: evidence: putative
- RAD51: evidence: cell, functional
- RAD52: evidence: cell, functional
- RAE1: evidence: mammal
- RB1: evidence: cell
- RECQL4: evidence: functional
- RELA: evidence: functional
- RET: evidence: downstream
- RGN: evidence: putative
- RICTOR: evidence: functional, putative
- RPA1: evidence: upstream
- S100B: evidence: upstream, putative
- SDHC: evidence: model
- SERPINE1: evidence: upstream
- SHC1: evidence: mammal
- SIN3A: evidence: putative
- SIRT1: evidence: mammal, model, cell
- SIRT3: evidence: functional
- SIRT6: evidence: mammal
- SIRT7: evidence: functional, putative
- SLC13A1: evidence: mammal, model
- SNCG: evidence: upstream
- SOCS2: evidence: functional, upstream
- SOD1: evidence: model
- SOD2: evidence: mammal, model
- SP1: evidence: upstream
- SPRTN: evidence: putative
- SQSTM1: evidence: putative
- SST: evidence: upstream
- SSTR3: evidence: downstream
- STAT3 (signal transducer and activator of transcription 3): evidence: downstream
- STAT5A: evidence: downstream
- STAT5B: evidence: downstream
- STK11: evidence: upstream
- STUB1: evidence: mammal
- SUMO1: evidence: upstream
- SUN1: evidence: upstream
- TAF1: evidence: downstream
- TBP: evidence: upstream
- TCF3: evidence: putative
- TERC: evidence: mammal, cell
- TERF1: evidence: functional
- TERF2: evidence: functional
- TERT: evidence: cell, functional
- TFAP2A: evidence: upstream
- TFDP1: evidence: cell, downstream
- TGFB1: evidence: putative
- TNF: evidence: putative
- TOP1: evidence: functional
- TOP2A: evidence: functional
- TOP2B: evidence: functional
- TOP3B: evidence: functional, putative
- TP53: evidence: mammal, model, cell
- TP53BP1: evidence: functional
- TP63: evidence: mammal
- TP73 (tumor protein p73): evidence: functional, putative
- TPP2: evidence: mammal
- TRAP1 (TNF receptor associated protein 1): evidence: functional, putative
- TRPV1: evidence: mammal
- TXN: evidence: model, functional
- UBB: evidence: putative
- UBE2I (ubiquitin conjugating enzyme E2 I): evidence: upstream
- UCHL1: evidence: putative
- UCP1 (uncoupling protein 1): evidence: putative
- UCP2: evidence: model
- UCP3: evidence: functional
- VCP: evidence: downstream
- VEGFA (vascular endothelial growth factor A): evidence: putative
- WRN: evidence: human, mammal, cell
- XPA: evidence: functional, putative
- XRCC5: evidence: mammal
- XRCC6: evidence: functional
- YWHAZ: evidence: downstream
- ZMPSTE24: evidence: upstream, putative
